Regulator: NR1H4 (nuclear receptor subfamily 1 group H member 4)
Species: Homo sapiens
Database: RegNetwork

Targets (29):
PPARGC1A, ABCB11, CYP7A1, STK11, RXRA, PLTP, ABCB4, KLF11, NCOA1, NFKB1, RXRG, ABCC4, SCARB1, FABP6, DCN, VEGFA, SLCO1B3, NR1I2, NCOR2, HSD3B2, EDN1, KRT13, SMARCD3, INS, UGT2B4,
CASP8, GAPDH, ESR1, RELA
